Gene set: NCIH1693
Species: Homo sapiens
Database: Harmonizome dataset CCLE Cell Line Gene CNV Profiles
Description: disease: adenocarcinoma; non-small cell lung cancer (lung primary) (Cell Line Ontology, CLO_0008012)
Set type: cell line
Association: gene-cell line associations by copy number variation of gene across cell lines
Measurement: copy number variation by microarray

High copy number (927):
CPPED1, NRK, MIR4718, FMNL1, CLDN5, LINC00895, CDC45, GP1BB, SEPT5-GP1BB, SEPTIN5, MIR4761, MIR185, COMT, PI4KAP1, TMEM191B, ARVCF, TXNRD2, TANGO2, RTL10, RIMBP3, DGCR6L, MIR1286, LOC284865, LINC00896, RTN4R,
LOC388849, ZDHHC8, RANBP1, TRMT2A, MIR1306, MIR3618, DGCR8, ADGRL3, TBX1, TPK1, LYZL2, FIP1L1, JCAD, MAP3K8, MTPAP, KIF5B, ARHGAP12, IL1RAPL2, MIR105-2, NSDHL, MAP3K14-AS1, MIR105-1, GPR50, ZFP92, SPATA32,
MIR452, MIR4330, VMA21, GABRE, MAGEA6, CETN2, GABRQ, PRRG3, CNGA2, MAGEA5P, TREX2, MIR767, SERPINA7, MAGEA3, MAGEA4, PASD1, PNMA5, MAGEA12, MAP3K14, BGN, FATE1, CSAG1, TNFRSF17, CCNQ, DUSP9,
ATP2B3, GNB1L, LINC02089, IFI44, IFI44L, TMLHE, ADGRL4, MRPL40, CLTCL1, HIRA, SCFD2, MIR604, NPEPPS, KPNB1, LYZL1, PTCHD3P1, MIR938, BAMBI, LINC00837, WAC-AS1, WAC, SLC2A13, ZEB1-AS1, EPC1, PRODH,
MKX, PNMA3, ZNF275, MAGEA1, KIF2B, GSPT1, RSL1D1, LITAF, ZNF185, HAUS7, MAGEA10, LOC100533997, C22orf39, UFD1, SSR4, PDZD4, SRPK3, PLXNB3, IDH3G, PNCK, SLC6A8, BCAP31, ABCD1, L1CAM, PTGFR,
ZNF641, H1-7, MIR3202-2, MIR3202-1, TMEM187, HCFC1, RENBP, NAA10, MIR718, IRAK1, CLIC2, MECP2, RNU5E-1, RNU5D-1, KLHL22, SCARF2, ZNF74, MED15, ZCRB1, YAF2, REDIC1, ABCD2, KIF21A, DGCR11, DGCR5,
DGCR2, GXYLT1, MPP7, LRRK2, MIR3198-1, MSL1, ODAD2, SNN, TXNDC11, GABRA3, AVPR2, ANP32D, LYLDT1, ASB8, PFKM, OR10AD1, CCDC184, PCED1B-AS1, PCED1B, LINC00938, MIR4698, AMIGO2, TMEM106C, EMD, DBX2,
RACGAP1P1, PLEKHA8P1, BRCC3, CMC4, MTCP1, FUNDC2, OPN1LW, TEX28, OPN1MW2, OPN1MW, ARHGAP4, RAB39B, TKTL1, SNAP29, SERPIND1, PPHLN1, PRICKLE1, LRRC74BNL, THAP7, LZTR1, THAP7-AS1, AIFM3, CRKL, SNORA70, RPL10,
DNASE1L1, TAFAZZIN, G6PD, SLC10A3, FAM3A, ATP6AP1, GDI1, FAM50A, PLXNA3, LAGE3, IKBKG, CTAG2, UBL4A, SLC48A1, SMIM9, F8, KCNH3, PRPF40B, FAM186B, MCRS1, BCDIN3D-AS1, BCDIN3D, LOC100335030, NCKAP5L, SCAF11,
SLC38A2, ARID2, SLC38A1, ZEB1, FLNA, NR1D1, WIPF2, RAPGEFL1, CASC3, ALG10, BCAR4, LOC283332, FAIM2, SENP1, SLC38A4, COL2A1, NELL2, PI4KA, TMEM191A, POM121L4P, MICAL3, PDZRN4, SLC7A4, P2RX6, LARP4,
POM121L8P, SNORA36A, MIR664B, DKC1, RPAP3, SNORA56, GAB3, ENDOU, SCN8A, RAPGEF3, FIGNL2, MPP1, ANKRD33, TAMALIN, ACVR1B, ATG101, ACVRL1, NR4A1, KRT80, LINC02874, TMBIM6, TUBA1C, TUBA1A, SPATS2, DNAJC22,
TUBA1B, C1QL4, TROAP, SVIL, MIR648, ADAMTS20, LNX1-AS1, VDR, EMP2, ATF7IP2, LINC00592, HDHD5, HDHD5-AS1, TMEM121B, ADA2, CECR3, IL17RA, TWF1, PUS7L, IRAK4, LRRC74B, P2RX6P, ZC3H7A, ASIC1, SMARCD1,
CERS5, COX14, GPD1, AQP2, AQP5, AQP6, RACGAP1, ANO6, ABAT, PEX26, HDAC7, MIR1293, LIMA1, FAM186A, ENO1-AS1, ENO1, TMPRSS12, ATF1, DIP2B, ATP6V1E1, LMBR1L, DHH, BCRP2, PRPH, RHEBL1,
KMT2D, CACNB3, TMEM191C, PI4KAP2, FLJ41941, TEKT5, HSFY1P1, CECR2, REST, POLR2B, NOA1, EXOC1, LETMD1, SLC11A2, HIGD1C, SPINK2, KRT73, CECR7, KRT81, KRT86, KRT7, IGFBP7, ALG10B, TMEM117, KRT2,
MGC27382, CELF4, VBP1, TMEM114, METTL22, TUBA8, TMT1A, FMNL3, RND1, DRC2, FKBP11, PRKAG1, ARF3, DDN, WNT1, DDX23, WNT10B, ADCY6, MIR4701, SPMIP11, HIC2, CNTN1, SNX29, SRD5A3-AS1, TMEM165,
CLOCK, TVP23A, NUBP1, CUEDC1, MRPS23, TPTE, THRA, SMG8, PRR11, MIR454, MIR301A, SKA2, LNX1-AS2, LNX1, CELA1, GALNT6, LOC644145, CEP135, DAZAP2, BIN2, SMAGP, POU6F1, CSRNP2, TFCP2, SRP72,
ARL9, AASDH, PAICS, PPAT, SLC4A8, MIR4318, PRM3, PRM1, PRM2, TNP2, KRT72, KRT74, KRT71, KRT82, RMI2, DEXI, CIITA, NME2, NME1, NME1-NME2, KRT75, KRT78, KRT79, KRT1, KRT3,
IGFBP7-AS1, KRT76, KRT4, KRT77, UTP18, VEZF1, SRSF1, KIAA1328, NMU, PDCL2, PATJ, SRD5A3, MIR4798, SOCS1, CSF3, MED24, GDPD1, CLEC16A, CCT8L2, TPTEP1, YPEL2, MIR4729, DHX40, PTRH2, GRPEL1,
FLJ36777, CFAP184, TADA2B, LOC100129931, MIR4454, XKR3, KDR, TBC1D14, SLC2A9, SPMAP2L, MPO, LPO, OR4D1, MKS1, EPX, MSX2P1, OR4D2, CRACD, KRT6B, KRT6A, KRT5, KRT84, DYNLL2, SUPT4H1, MIR4736,
TSPOAP1, MIR142, CCNT1, SNORA2B, KANSL2, SNORA2C, MIR1291, SNORA2A, LINC01085, HTRA3, AFAP1-AS1, AFAP1, PSAPL1, SH3TC1, HMX1, LOC650293, MIR378D1, LOC285484, WFS1, JAKMIP1, CLTC, KRT83, ZNF518B, HLA-DQB1, KRT6C,
MBTD1, TSPOAP1-AS1, OR8S1, LALBA, RNU6-35P, CLNK, HSP90AB2P, CPEB2, CPEB2-DT, GSX2, CHIC2, RPL21P44, GPR78, TRMT44, ACOX3, LINC01587, MIR3138, RPS6KB1, EVC2, HOPX, LGALS9C, CPNE8, ANKRD62P1-PARP4P3, LRRC3C, GSDMA,
PSMD3, EVC, MRFAP1L1, S100P, BLOC1S4, DGCR6, LINC01096, NKX3-2, LINC01097, MIR5091, HSF5, RNF43, MIR572, HS3ST1, SEPTIN4, MTMR4, ABLIM2, CD320, MRFAP1, MAN2B2, LOC93622, USP32P2, KIT, SLC25A18, CA10,
PDGFRA, CPZ, TRIM37, MIR4274, WDR1, MIR21, CRMP1, PPP2R2C, DRD5, MIR548I2, USP17L22, USP17L9P, USP17L25, USP17L30, USP17L17, USP17L15, USP17L13, USP17L12, USP17L21, USP17L11, USP17L28, USP17L20, USP17L18, USP17L24, USP17L29,
USP17L26, USP17L6P, USP17L5, USP17L10, USP17L19, USP17L27, SPAG9, RAB28, RSAD1, CHAD, ACSF2, CACNA1G-AS1, EPN3, SPATA20, MYCBPAP, ASB17, DNAJB4, GIPC2, SLC25A1, USP18, VMP1, ORMDL3, BOD1L1, KIAA0232, LOC100133461,
ADRA2C, TEX14, RAD51C, CFAP99, KRT85, RNF4, MSH4, SNORD45A, SNORD45C, RABGGTB, SNORD45B, ACADM, TSSK2, ESS2, GSC2, FLJ31662, ANKRD40, LUC7L3, ABCC3, WFIKKN2, PIGK, SLC44A5, MIGA1, LRPAP1, FUBP1,
NEXN, TOB1-AS1, TOB1, ZZZ3, HGFAC, SLC75A1, NOP14, NOP14-AS1, ADD1, HTT-AS, FPGT, GRK4, ERICH3, LHX8, TUBD1, HAUS3, MXD4, MIR4800, ZFYVE28, USP33, LINC00955, ALG6, DLEU2L, ITGB3BP, FAM86EP,
PGM1, SLC35D1, SORCS2, FOXD3, LINC00466, GSDMB, IL12RB2, IL23R, SERBP1, TMED11P, RNF212, CTBP1-DT, TNIP2, PIN1P1, LOC100130872, CTBP1, C1orf141, TPGS2, ST6GALNAC3, NOL4, CYTL1, MSX1, PTBP2, TMEM175, PPM1E,
GAK, INSL5, DYNLT5, NSG1, ZBTB49, LYAR, TMEM128, STX18, MIER1, DNAI4, DEFB131A, STX18-AS1, RWDD3, MIR186, ZRANB2, ZRANB2-AS1, ANKRD13C-DT, LRRC40, IDUA, DEPDC1, RPE65, ST6GALNAC5, LRRC7, DGKQ, MSANTD1,
HTT, DOK7, TLCD4, SPON2, UVSSA, SH3BP2, PIGG, ZNF721, FAM193A, MIR3117, ZNF876P, CRIPAK, ZNF141, NEGR1-IT1, MIR3671, MIR101-1, LOC400654, GAREM1, OTOP1, ATP5ME, RAVER2, DNAJC6, ATG4C, LOC284294, ANGPTL3,
EFCAB7, ANKRD13C, ALG14, CACNA1G, AK4, HSPB3, CTH, FGFRL1, MIR1262, SLC26A1, DIRAS3, WLS, MIR4794, GBP3, LOC729970, CNN3, TLCD4-RWDD3, BRDT, C1orf146, BTBD8, EPHX4, RPAP2, GLMN, ZNF732, INO80C,
C18ORF21, PCGF3, MAEA, F3, WBP11P1, MYL5, SLC49A3, AK5, FHOD3, GADD45A, MEP1B, PDE6B, PTGER3, GNG12, DOCK7, SRSF11, USP1, L1TD1, ASPNAT, MIR3975, LEPROT, KANK4, ASXL3, ZPBP2, SNORD21,
GNG12-AS1, ZNF397, ZSCAN30, ZNF271P, ZNF24, ZNF396, CACHD1, SGIP1, SLC44A3, LETM1, PDE4B, SLC39A6, ELP2, SLBP, TMEM129, FAM53A, MOCOS, SNX18, MIR187, DTNA, RNF138, LRRC8C-DT, LRRC8C, GEMIN8P4, LRRC8D,
POLN, RGS12, GALNT1, NICOL1, NELFA, MIR943, SCARNA22, ROR1, NUDT4B, LOC100131564, DR1, GFI1, EVI5, GTF2B, RBMXL1, KYAT3, PKN2, MIR581, RNF125, GBP1, SNORA66, RPL5, ABCD3, GCLM, MIR760,
MAPRE2, MTF2, TYW3, FPGT-TNNI3K, TNNI3K, GBP5, GBP1P1, GBP6, GBP7, GBP2, ZNF326, LRRC8B, LOC100129917, ZRANB2-DT, LOC100129046, FNBP1L, SLC25A52, TRAPPC8, TTR, DSG2, LOC100652770, B4GALT6, TMED5, CCDC18, KLHL14,
DIPK1A, NSD2, ABCA4, ABCA11P, DSG1, GBP4, ARHGAP29, UBE2U, BCAR3, FGFR3, DNTTIP2, HFM1, HSP90B3P, CDC7, BARHL2, TACC3, TAPT1-AS1, ZBED11, CRYZ, TAPT1, DSG3, FGFBP2, FGFBP1, ZNF644, DSG4,
JAK1, FBXL5, QDPR, CLRN2, CPLX1, BST1, ZNF595, CD38, MOCS2, LOC257396, DCAF16, NCAPG, MED28, FAM184B, GGT3P, CCDC178, FST, NDUFS4, LCORL, LEPR, CC2D2A, TGFBR3, LDB2, RPRD1A, CDK12,
PPP1R1B, NEUROD2, PROM1, NTSR1, LINC01056, LINC00029, IKZF3, PELO, LINC00659, TBKBP1, MRGBP, OGFR, TCFL5, COL9A3, DPH3P1, BHLHE23, DIDO1, GID8, SLC17A9, HAR1B, HAR1A, LOC642366, MIR124-3, TBX21, ITGA2,
ITGA1, ZNF718

Low copy number (530):
TAFA2, SPANXA2-OT1, MYO5A, SGMS2, KMO, MIR4735, ZNF768, ITGAL, BBS10, MIR1252, RXYLT1, XPOT, TBK1, GNS, MIR548Z, MIR548C, TBC1D30, LINC02389, WIF1, FH, RUMY2, FCGR1BP, H2BP1, MAP1LC3C, CHML,
EXO1, OPN3, MIR5707, MIR595, YPEL1, BID, RPS6KA2, BCL2L13, LOC100507377, ATXN7L3B, LEMD3, MUSK, TRHDE-AS1, BMS1P20, OSBPL8, CSRP2, ZDHHC17, AVPR1A, KICS2, GLIPR1L1, CAPS2, MIR153-2, MIR3123, TOP3B, GREM2,
RASSF3, DNAJB6, RBM15, PROK1, LAMTOR5, SLC16A4, CYMP, KCNA10, E2F7, ESYT2, LOC285889, MNX1-AS1, MNX1, RNF32, RNF32-DT, LINC00244, LMBR1, MIR130B, MIR301B, GNG4, C7orf33, PPM1F, CNPY1, SHH, INSIG1,
PAXIP1-DT, EN2, HTR5A-AS1, PRKAG2-AS1, LINC01003, FABP5P3, GALNT11, KRR1, GLIPR1, GLIPR1L2, PRMT6, VAV3-AS1, EEIG2, PRPF38B, HENMT1, DPH6-DT, USP15, KCNT2, LOC440600, C12orf56, DPY19L2, ADAM30, ZNF697, NBPF7P, REG4,
NOTCH2, CRYGN, MIR3907, WDR86-AS1, WDR86, GBX1, RHEB, MIR671, ABCF2, ASB10, CHPF2, SMARCD3, UBE3C, SDF2L1, PAXIP1, PAXIP1-AS2, HTR5A, XRCC2, CUL1, OPTN, NAP1L1, PRPF18, PHLDA1, YDJC, CCDC158,
EMBP1, LOC283070, MYBPHL, SARS1, TAF13, CELSR2, PSMA5, PSRC1, TMEM167B, SCARNA2, GNAI3, ATXN7L2, CYB561D1, AMPD2, SYPL2, GPR61, MIR197, GNAT2, GPSM2, FNDC7, SPATA42, TRHDE, PPM1H, RGS7, FGF13,
VPREB1, WDR64, PHGDH, LINC00622, MCM10, NUB1, NCAPG2, MIR4480, NUDT5, SEC61A2, DHTKD1, UBL4B, SLC6A17, ALX3, EPS8L3, GSTM3, GSTM5, UPF2, LOC100129138, HSD3B1, HSD3B2, UBE2L3, ACTR3B, MOV10, TAFA3,
PPM1J, RHOC, CAPZA1, PTPN22, BCL2L15, AP4B1-AS1, PHTF1, LOC643441, AKR7A2P1, SLC16A1, RSBN1, RPP38, RPP38-DT, SUV39H2, ACBD7, OLAH, PPIAP30, DCLRE1C, MEIG1, CDNF, DRAM2, CEPT1, CD53, LRIF1, CIMAP3,
MIR1265, CALML5, KCNA3, KCNA2, UCN3, TUBAL3, CALML3, MASTL, NET1, LRRC37A6P, ACBD5, NOM1, RAB18, GSTM4, TBP, PDCD2, PSMB1, FAM238B, FAM238A, PDSS1, LOC154449, MIR4644, DLL1, FAM120B, GALNTL5,
PHYH, UCMA, BEND7, SEPHS1, KCNC2, ATP1A1, ATP1A1-AS1, MAB21L3, MIR320B1, ANKRD16, IL15RA, YME1L1, SRGAP1, AGAP3, LINC00602, TBXT, ELAPOR1, CFAP276, SORT1, AMIGO1, PRR18, SFT2D1, MPC1, LOC100289495, LOC100506585,
MIR1913, COMMD3, SYT1, LOC100499489, SPAG6, LOC100130992, EBLN1, COMMD3-BMI1, BMI1, MIR4256, CTTNBP2NL, WNT2B, SFTA1P, STRIP1, CSF1, AHCYL1, LINC00710, CELF2-AS2, HIPK1, MAN1A2, TRIM45, VTCN1, MINDY3, STXBP3, TTF2,
MIR942, RNASET2, HAO2, C10orf67, PTF1A, OTUD1, INKA2-AS1, WARS2, RAP1A, LINC01160, TBX15, ATP5PB, C1orf162, WDR77, OVGP1, DDX20, DCLRE1B, AP4B1, ST7L, LMCD1-AS1, SIKE1, NRAS, CSDE1, NMT2, GAB4,
FUT9, PROSER2-AS1, HSPA14, CHI3L2, DENND2D, SLC22A15, NHLH2, PRKCQ-AS1, FAM171A1, MIR3155B, MIR3155A, PRKCQ, AKR1C8, MIR3939, GPR31, DENND2C, BCAS2, CD58, CD2, FBH1, GPR158-AS1, THNSL1, GDI2, TASOR2, RPS6KA2-IT1,
ADARB2, ZNF507, DPY19L3, LOC400684, RBM17, APBB1IP, NEBL-AS1, MIR1915, MIR1915HG, DNAJC1, NEBL, SKIDA1, HMGCS2, MIR4675, CDC123, AKR1C1, DYNLT2, PHF10, C6orf120, ERMARD, THBS2, ECHDC3, ARL5B, C1QL3, PTGFRN,
MAGI3, TRIM33, NBPF6, HACD1, ST8SIA6-AS1, SYCP1, TSPAN2, TSHB, AMPD1, ST8SIA6, LINC00705, MANCR, VANGL1, SLC7A10, CEBPA-DT, CEBPA, LRP3, CEBPG, PTCHD3, ANKRD26, PGBP, PML, ITIH2, KIN, ATP5F1C,
MIR603, KMT2C, CCDC116, AKR1C2, GAD2, LINC03103, ENKUR, MYO3A, LOC100505835, UQCRFS1, LINC00906, PLEKHF1, POP4, C19orf12, PITRM1-AS1, LINC00242, LINC00473, TRDMT1, USP6NL, PROSER2, OLFML3, MSRB2, INKA2, LOC399715, KCNC4,
GPATCH1, FAAP24, RHPN2, SLC39A12-AS1, AFDN-DT, NSUN6, AFDN, CASQ2, SYT6, CEP43, ITIH5, TAF3, GATA3-AS1, CHIA, SPAG17, WDR3, GDAP2, TENT5C, EZH2, TSHZ3, C6orf118, CLCC1, VIM, NAV3, PRTFDC1,
DACT2, MLLT10, AKR1E2, VSTM2B, TDRD12, NUDT19, RGS9BP, SLC7A9, LINC01088, SFMBT2, CD101, PDCD5, KIF25, TCP10L3, NGF, HGC6.3, ADORA3, ABI1, TCP10L2, MAPK1, RBM33, AKR1C4, ZNF536, TNFRSF19, URI1,
PITRM1, LINC00574, TTLL2, ARHGAP21, GATA3, IL2RA, LINC00700, LRIG2, LINC00200, ADARB2-AS1, FRMD1, PPIL2, CCR6, IDI1, IDI2-AS1, KLF6, GTPBP4, IDI2, LARP4B, PEPD, KCND3, PFKP, ANKRD27, PDE10A, MIR5699,
DIP2C-AS1, CCDC3, CHIAP2, AKR1C6P, OR4F5, ITGA8, LINC00707, UNC93A, AKR1C3, WDR47, WDR27, PRKAG2, NTNG1, HSD3BP4, ZMYND11, ARMC3, CEP89, SLC39A12, VAV3, WDR37, PLD5, GRIP1, FAM107B, PTER, LINC01558,
PCBP2, ZNF737, AKNAD1, STAM, CELF2, GPR158, WDR88, SGK1, PIP4K2A, GSTM2, ASB13, CACNB2, LINC00701, FOXO3, TMEM81, RBBP5, IGSF3, CNTN2, CUBN, RSU1, CCNE1, USP25, FAM138A, USP32P1, COX5B,
CAMK1D, VWA3B, CNGA3, LOC284395, CNTN6
